Increased urinary sulfate
Homo sapiens, Human Phenotype Ontology gene annotations

Elevated concentration of SO4(2-), i.e., sulfate, in the urine.

Identifier: HP:0012613
Synonyms: Increased urinary sulphate
Parent terms: is a Abnormal urinary sulfate concentration

Genes with this phenotype in their diseases (2):
- SLC26A1 (solute carrier family 26 member 1): hypersulfaturia (OMIM:620372, 1/1)
- SLC13A1 (solute carrier family 13 member 1): hyposulfatemia with skeletal dysplasia (OMIM:621654, 2/2)
